# regulation of Rho protein signal transduction (GO:0035023)

Organism: Drosophila melanogaster
Source: FlyEnrichr library GO Biological Process GeneRIF Predicted zscore
Set type: genes predicted for the term from their co-expression with genes already linked to it

Genes (24):
- Mi-2 (Mi-2)
- CtBP (C-terminal Binding Protein)
- ADD1 (ADD domain-containing protein 1)
- CoRest (CoRest)
- smo (smoothened)
- Cp190 (Centrosomal protein 190kD)
- pnut (peanut)
- Cep135 (Centrosomal protein 135kDa)
- Chro (Chromator)
- Ino80 (INO80 complex subunit)
- Taf1 (TBP-associated factor 1)
- Spt6 (Spt6)
- XNP (XNP)
- enok (enoki mushroom)
- Top2 (Topoisomerase 2)
- sstn (stepping stone)
- Utx (Utx histone demethylase)
- pzg (putzig)
- nito (spenito)
- egg (eggless)
- Smurf (SMAD specific E3 ubiquitin protein ligase)
- ana1 (anastral spindle 1)
- tgo (tango)
- pod1 (pod1 coronin)
